# drinking behavior

Organism: Rattus norvegicus
Source: Gene Ontology annotations
Aspect: biological process
Evidence codes: IDA direct assay; IEA electronic annotation; IEP expression pattern; IMP mutant phenotype; ISO sequence orthology

The specific behavior of an organism relating to the intake of liquids, especially water.

Genes annotated directly (23):
- Agtr1a (angiotensin II receptor, type 1a): acts upstream of or within, ISO | involved in, IMP PMID:9622148
- Apln (apelin): involved in, IMP PMID:11359874
- Ar (androgen receptor): involved in, IMP PMID:28776866
- Cartpt (CART prepropeptide): involved in, IDA PMID:29115641
- Drd2 (dopamine receptor D2): involved in, IDA PMID:12944496
- En1 (engrailed homeobox 1): involved in, IEA; ISO
- Gal (galanin and GMAP prepropeptide): involved in, IMP PMID:25241055
- Hcrt (hypocretin neuropeptide precursor): involved in, IMP PMID:25241055
- Hrh3 (histamine receptor H3): involved in, IMP PMID:17327487
- Htr1b (5-hydroxytryptamine receptor 1B): involved in, IMP PMID:16839853
- Mif (macrophage migration inhibitory factor): involved in, IMP PMID:16809436
- Npy (neuropeptide Y): involved in, IMP PMID:27461754
- Npy2r (neuropeptide Y receptor Y2): involved in, IMP PMID:12377370
- Oprl1 (opioid related nociceptin receptor 1): involved in, IEP PMID:18367152
- Oxt (oxytocin/neurophysin I prepropeptide): involved in, IDA PMID:15380376
- Penk (proenkephalin): involved in, IMP PMID:25241055
- Pmch (pro-melanin-concentrating hormone): involved in, IDA PMID:17188345
- Pnoc (prepronociceptin): involved in, IMP PMID:11814626; IMP PMID:12818717; IEP PMID:18367152
- Slc24a4 (solute carrier family 24 member 4): acts upstream of, ISO
- Tacr1 (tachykinin receptor 1): involved in, IEA
- Tacr3 (tachykinin receptor 3): involved in, IMP PMID:9392836; IDA PMID:9864063; IEA
- Tmem63b (transmembrane protein 63B): involved in, ISO
- Ucn (urocortin): involved in, IMP PMID:10751559

Genes annotated directly: acts upstream of or within, ISO (5):
- Agtr1b (angiotensin II receptor, type 1b)
- Ren (renin)
- Mmp17 (matrix metallopeptidase 17)
- Cyp11b3 (cytochrome P450, family 11, subfamily b, polypeptide 3)
- Agt (angiotensinogen)

Further genes annotated to more specific terms (1):
- Ace2 (angiotensin converting enzyme 2)

Identifier: GO:0042756
Synonyms: drinking behaviour
Parent terms: is a feeding behavior
Child terms with annotated genes: angiotensin-mediated drinking behavior (3)
